Organism: Rattus norvegicus
Source: Rat Genome Database disease ontology annotations
Evidence codes: ISO sequence orthology

Genes annotated directly (1):
- Bms1 (BMS1 ribosome biogenesis factor): ISO from OMIM; ISO from ClinVar PMID:25741868

Disease: nonsyndromic aplasia cutis congenita
A skin disease characterized by localized areas of missing skin that resemble ulcers or oopen wounds in new borns and that has material basis in heterozygous mutation in the BMS1 gene on chromosome 10q11.
Identifier: DOID:0080661
Synonyms: BMS1-RELATED CONDITION
Parent terms: is a ectodermal dysplasia
